Organism: Saccharomyces cerevisiae
Source: YeastEnrichr library GO Biological Process 2018
Set type: genes annotated to a Gene Ontology biological process

Genes (11):
NDC80 SPC105 AME1 FIN1 NUP53 BUB1 MTW1 GLC7 MPS1 PLC1 CRM1

Set: protein localization to kinetochore (GO:0034501)
